Organism: Caenorhabditis elegans
Source: WormEnrichr library GO Molecular Function AutoRIF
Set type: genes linked to the term through PubMed papers that mention both

Genes (95):
- prp-8 (Pre-mRNA-splicing factor 8 homolog)
- let-19 (Mediator of RNA polymerase II transcription subunit 13)
- fem-2 (Protein phosphatase fem-2)
- npr-1 (Neuropeptide receptor npr-1)
- sumv-1 (Protein sumv-1)
- hrde-1 (Argonaute protein hrde-1)
- daf-12 (Nuclear hormone receptor HR3;Nuclear hormone receptor family member daf-12)
- unc-44 (AO66 ankyrin;Ankyrin-2;Trans-sialidase;UNC-44;ZU5 domain-containing protein)
- snpc-4 (snRNA-activating protein complex subunit 4 homolog)
- unc-52 (Basement membrane proteoglycan;Basement membrane-specific heparan sulfate proteoglycan core protein;Ig-like domain-containing protein)
- unc-40 (Netrin receptor unc-40)
- mev-1 (Succinate dehydrogenase cytochrome b560 subunit, mitochondrial)
- T22D1.2
- ina-1 (Integrin alpha ina-1)
- pmk-1 (Mitogen-activated protein kinase pmk-1)
- mdt-30 (Glutamine/asparagine-rich protein mdt-30)
- mab-3 (Protein male abnormal 3)
- unc-6 (Netrin unc-6)
- zen-4 (Kinesin-like protein)
- idhg-1 (Isocitrate dehydrogenase)
- kri-1 (FERM domain-containing protein)
- hsf-1 (Heat shock transcription factor hsf-1)
- pinn-1 (Peptidyl-prolyl cis-trans isomerase)
- fkh-9 (Forkhead transcription factor fkh-9)
- ser-5 (G-protein coupled receptors family 1 profile domain-containing protein)
- sax-3 (Protein sax-3)
- let-502 (Rho-associated protein kinase let-502)
- daf-15 (Raptor N-terminal CASPase-like domain-containing protein)
- gld-2 (Poly(A) RNA polymerase gld-2;polynucleotide adenylyltransferase)
- mlh-1 (DNA mismatch repair protein S5 domain-containing protein)
- prde-1 (piRNA biogenesis factor prde-1)
- gld-4 (Poly(A) RNA polymerase gld-4)
- mys-2 (Histone acetyltransferase)
- fshr-1 (G-protein coupled receptors family 1 profile domain-containing protein)
- rde-8 (RNase NYN domain-containing protein)
- cua-1 (P-type Cu(+) transporter)
- rhgf-2 (DH domain-containing protein)
- ekl-1 (Tudor domain-containing protein)
- let-268 (Procollagen-lysine,2-oxoglutarate 5-dioxygenase)
- cls-2 (Protein CLASP-2;TOG domain-containing protein)
- slt-1 (Slit homolog 1 protein)
- unc-34 (VASP tetramerization domain-containing protein;VASP_tetra domain-containing protein;WH1 domain-containing protein)
- elt-2 (Transcription factor elt-2)
- sir-2.1 (NAD-dependent protein deacetylase sir-2.1)
- rft-2 (Riboflavin transporter;Riboflavin transporter rft-2)
- ida-1 (Receptor-type tyrosine-protein phosphatase-like ida-1)
- madd-2 (E3 ubiquitin-protein ligase TRIM9)
- mdt-6 (Mediator of RNA polymerase II transcription subunit 6)
- fkb-5 (peptidylprolyl isomerase)
- rpoa-2 (DNA-directed RNA polymerase I subunit RPA2 homolog)
- sydn-1 (Synaptic defective enhancer 1)
- pak-1 (Serine/threonine-protein kinase pak-1)
- gld-1 (Female germline-specific tumor suppressor gld-1)
- pinn-4 (Peptidyl-prolyl cis-trans isomerase)
- unc-97 (LIM domain-containing protein unc-97)
- egl-1 (Programmed cell death activator egl-1)
- gld-3 (Defective in germ line development protein 3)
- brc-1 (Breast cancer type 1 susceptibility protein homolog;RING-type E3 ubiquitin transferase BRCA1)
- skn-1 (BZIP domain-containing protein;Protein skinhead-1)
- max-2 (Serine/threonine-protein kinase max-2;non-specific serine/threonine protein kinase)
- sumv-2 (Protein sumv-2)
- lin-14 (Protein lin-14)
- lsd-1 (Lysine-specific histone demethylase)
- rsr-2 (SRRM2 protein homolog rsr-2)
- daf-16 (Forkhead box protein O)
- mafr-1 (Repressor of RNA polymerase III transcription MAF1)
- rho-1 (Ras-like GTP-binding protein rhoA)
- pgp-11 (P-GlycoProtein related)
- cdk-8 (Cyclin-dependent kinase 8)
- daf-2 (Insulin-like receptor subunit beta;Protein kinase domain-containing protein;receptor protein-tyrosine kinase)
- act-2 (Actin-2)
- dao-5 (Nucleolar protein dao-5)
- mel-11 (cGMP-dependent protein kinase interacting domain-containing protein)
- ego-1 (RNA-directed RNA polymerase)
- lin-3 (EGF-like domain-containing protein;Protein lin-3)
- lin-23 (F-box domain-containing protein;F-box/WD repeat-containing protein lin-23)
- pat-4 (Integrin-linked protein kinase homolog pat-4)
- pha-4 (Defective pharyngeal development protein 4)
- rnp-8 (RRM domain-containing protein)
- rga-2 (Rho GTPase-activating protein 20)
- cep-1 (Transcription factor cep-1)
- ssup-72 (RNA polymerase II subunit A C-terminal domain phosphatase ssup-72)
- rft-1 (Riboflavin transporter rft-1)
- mdt-28 (Coiled-coil domain-containing protein mdt-28)
- dlk-1 (Mitogen-activated protein kinase kinase kinase dlk-1)
- skpt-1 (F-box domain-containing protein)
- vit-2 (Vitellogenin-2)
- cki-1 (Cyclin-dependent kinase inhibitor 1)
- age-1 (Phosphatidylinositol 3-kinase age-1)
- rde-1 (Piwi domain-containing protein)
- ced-13 (uncharacterized protein)
- ced-10 (Ras-related protein ced-10)
- sdz-24 (OB domain-containing protein)
- mrp-1 (ABC-type glutathione-S-conjugate transporter)
- drh-3 (Helicase ATP-binding domain-containing protein)

Gene set: 5'-3' RNA polymerase activity (GO:0034062)
